RP11-215H22.1
Homo sapiens, miEAA, NPInter mature

microRNAs (8):
hsa-miR-106a-3p, hsa-miR-188-3p, hsa-miR-204-3p, hsa-miR-211-3p, hsa-miR-324-3p, hsa-miR-495-3p, hsa-miR-5688, hsa-miR-6866-3p
